# SU.86.86

Organism: Homo sapiens
Source: Harmonizome dataset Klijn et al., Nat. Biotechnol., 2015 Cell Line Gene Expression Profiles
Set type: cell line
Association: gene-cell line associations by differential expression of gene across cell lines
Measurement: gene expression by RNA-seq

Homo sapiens (human) pancreatic adenocarcinoma cell line. The line was developed from a wedge biosy of a liver metastasis of a pancreatic ductal carcinoma. (BRENDA Tissue and Enzyme Source Ontology, BTO_0001904)

High expression (648):
SHKBP1, SERTAD1, ACP7, COQ8B, ITPKC, RAB4B, ACTMAP, LDLR, ZC3H12A, LTBP4, RAB4B-EGLN2, ZNF473, TMEM51, RSPH3, CHST6, RPS6KA2, NFKBIB, SLC22A20P, SARS2, EGLN2, PRX, HMGN2P46, EPS15L1, PAK4, RAB43,
DLGAP1-AS2, AMN1, RHBDF2, RASA1, MRPS12, SLCO4A1, ADAM8, FCGBP, N4BP1, KCTD5, SLCO4A1-AS1, SERTAD3, FUT8, TSPAN18, LOC100049716, HLA-G, SNN, FUT8-AS1, PSMC4, FBXO27, SEMA7A, SAMD4B, ARHGEF37, TMEM51-AS1, BCAT1,
MED29, SPTBN4, FBXO17, MAP3K10, F2RL1, LEMD2, STK40, C19orf47, EID2, PLD3, CARS1, SCARF1, AKT2, FBL, PAF1, BEND3, SAV1, CUL7, SIRT2, TPBG, ATP2C2, GUCA1B, ECH1, ZNF341, LITATS1,
SUPT5H, NME7, CAPNS1, ARFIP1, PROSER3, SSPN, HBEGF, RPS16, RINL, IL15RA, ZNF710, CAB39, FIG4, SLC7A11-AS1, DYRK1B, GFPT1, ALKBH6, LOC728730, LRP5, MRPS18A, SIM2, MRPL2, ARHGAP18, IGF2BP2, DOCK9,
ZDHHC13, SLC13A3, ZFP36, POLM, STRAP, DTX2, TMEM225B, TMEM87B, MRPS10, ATP1B1, BID, SLC37A2, HLA-F, LARP6, DENND2B, BLVRB, ZC3H12C, HMGA1, SYTL3, PGM3, ADAM17, GLRX, GPR68, VEGFA, ZNF146,
TFB1M, LRFN3, SLC35A1, MYOM1, TRMT11, EIF2S2, ERRFI1, MON1B, BICRAL, RAB12, BACH1, MYH14, CEBPB, C6orf132, CMAS, MYH9, FLJ23867, SLC16A13, ZNF319, RBMS2, TNFRSF6B, MIA-RAB4B, CSTB, IGDCC4, RCAN1,
ZDHHC7, CDC42EP2, OSBPL2, CHAC1, AIG1, AMPD3, RBM42, HOXB3, EMP1, ACKR2, KLHL36, ABTB2, SIPA1L3, TAF8, ALOX12B, TLNRD1, CCDC91, NHERF2, PGCKA1, TVP23C-CDRT4, HOXB7, CTNNBIP1, CDRT4, VRK3, B4GALT5,
SLC45A4, LIPH, MCFD2, ITPRID2, MICB, CDR2, SFT2D1, LCA5, FAR2, PPL, TIMM50, UBR2, MAP2K1, CATSPER2P1, POLR2I, NUMBL, PHF20, GTPBP2, CATSPER1, SLC4A11, SLFN5, B3GALT4, LCK, TMEM53, C17orf107,
EZR, STK3, STX5, LIF, NT5E, NFE2L1, FUT1, LOC100506753, PRSS8, EPS8, PLEC, RPL7L1, RRP36, RTEL1-TNFRSF6B, SLCO3A1, CFP, PLEKHG2, SPINT1, CMTM1, PDP1, APOL6, MTHFD1L, MLLT3, SYNE4, ZFPL1,
PLD1, ESAM, ADM2, VIPR1, SEC14L1, TAF1A, XKR9, FLII, HCP5, CMIP, PRKCE, AANAT, TCP11L2, FBXL14, CCDC146, EHD4, RHOF, RHNO1, ETV6, TMEM181, PMS2P9, TULP3, PTPRJ, LDLRAD2, LRRC8A,
PLXNA1, GSEC, ACTN4, IL23A, SLC9A8, FNDC3B, SAXO4, MBNL2, DDX60L, ULBP2, ARAP1-AS2, FOXO3, ULBP1, DUSP5, LAMP3, BMAL2, TNIP1, SLC45A3, TMEM184B, PDGFB, GNE, ACOT1, KLHL5, DNAH5, CLMB,
CYB5R2, MAD2L1BP, CASP4, ITPRIPL2, ASB1, LTBP3, STEAP2, ERGIC2, HERPUD2, EHF, CAPN12, TPRA1, EFHD2, CLDN12, SIPA1L1, MTRES1, SPAG16, PLEKHF1, ZNF850, BAIAP2-DT, PEAR1, TMEM120B, RNF215, FLRT1, PDE2A,
MICAL2, USF2, AFDN, SLC7A5, GPT2, NFKBIZ, NCF2, LITAF, LOC100506606, DNAJC10, CAPN1, BCR, STYK1, UCHL3, DSE, PDE8B, FAR1, MED20, MANEA, TNK2, TBCB, STS, PTAFR, SH3RF1, ZNF598,
AKIRIN2, MACF1, PTK2, GOLT1B, RBCK1, LOC100129550, UPP1, AARS1, SDHAF1, MAFF, GALNT3, TRIB3, PRKCH, TPCN1, SLC9D1, TK2, PNPLA2, SEC24D, YIPF2, TRADD, PPP3CA, YIPF3, DHRS3, APOL3, QTMAN,
KCNN3, HLA-H, MYL12A, HLA-C, KLC4, DHX35, SLC39A11, RAB31, LTBR, MAP2K3, IRF1, SOX7, NDE1, LATS1, ZNF875, MELTF-AS1, ARCN1, PDE8A, LRRC20, PLCXD2, SLC37A1, DERA, TMEM170A, HSPA6, GGT1,
CNIH3, ALOXE3, RHBDD1, ST14, APOBEC3F, HSPG2, DTX4, PEX7, C17orf100, ITGA2, OCLN, DYSF, TFG, PHLDA2, RNPEPL1, UNC13D, FHL1, ARHGDIB, MELTF, GCOM1, INTS6, OSCAR, PCIF1, ITPKA, PSENEN,
ENTPD3, NMB, LHPP, ARAP1, SEL1L3, KRAS, ADIPOR2, PDIA5, PRSS12, CHMP4B, SMIM14, PLAC8, SLC2A12, QSOX1, PTPRH, LAMC2, CCNG2, URAHP, ADAP1, PLCH2, TNFRSF10A, SUN1, USP43, PSMB8, MRPS35,
ABCA12, STPG1, ZBTB22, CMTM4, OSBPL5, DMKN, CFAP263, HAPSTR1, LASP1, PLA2G4C, SNAPC5, ZFAND3, NUDT22, COXFA4L3, GBP3, FBXO36, TNFRSF10D, AKIP1, DCBLD1, TMEM39A, CKAP4, CARINH, SNX9, C3, PMEPA1,
DENND3, HOXB9, TNFRSF10A-DT, COPG1, ACSS2, ANKRD11, TTLL13, NFATC2, TTYH3, RASSF7, OSBP, MUC4, POU2F2, SUPT3H, NFKBID, ZNF780A, TNFRSF21, HDAC9, DEDD2, ALDH1A3, HSPA1L, FLNB-AS1, C16orf46, ERN1, SLC11A2,
OGFRL1, NR3C2, RNASET2, SPIRE1, CHD2, LEPR, RND1, TINAGL1, YARS2, VASN, HLA-B, RRAS2, SACK1E, CPNE1, IBTK, MAP3K5, CARD9, MVD, STIP1, LIPT2, HYOU1, ITCH, IKBKE, CDKN1C, IRF2,
ZNF567, RHBDL1, CNPY3, DNAH2, COPB1, GTPBP1, COX19, PSMB10, MUC20, TLCD2, NCK1, POLR3B, ZDHHC14, LIN37, HLA-A, ZNF853, CLCN4, ETNK1, BIK, HSD17B12, LFNG, EXPH5, UBE2L6, TVP23C, PTPRK,
TSPAN4, GALNT6, PIGV, TBX6, SH3BP1, CCNC, DDIT4, AFAP1-AS1, SBF2, GALNT7, STRN3, PDSS2, MAML2, RBMS1, NPAS2, AKTIP, TNFRSF10C, ERO1A, DUSP6, GFPT2, LOC728752, USP25, ELOVL6, EPHA2, CLIP2,
TRPV2, RAC2, GRK2, SH2D3A, INPP4B, SMAD3, PLEKHA5, TRIM69, XRRA1, RELL1, CDCP1, ZNF827, HSPA13, ABLIM3, SGK1, LOC100132240, SPCS3, PSMB9, JCAD, F3, PEPD, HLA-E, SOCS1, CLDN4, C10orf55,
PRSS54, CSNK1A1, LOC652276, PIM3, LMLN, SCNN1A, LOC100128130, PLAT, PDHX, CPD, B3GAT2, CLIP4, LTB, ALPK1, NBR2, NAPRT, PDIA3, PCK2, SLC25A37, MIEF2, PLB1, ANXA3, MROH8, DAP, PARP4,
SNRPA, RPRD1B, FICD, RWDD2A, JDP2, APOBEC3D, CLMN, CYBA, CYP3A5, ST3GAL1, APOLD1, SRC, ZNF114, BAG6, FGD4, TGFB2, CASTOR1, TAB2, SQOR, HIVEP2, COG7, PPP2R5D, TJAP1, TRIM16, EFNA5,
TRAF7, SPNS2, SOCS3, ARFGEF3, LOC374443, CILP2, CDH1, HLA-J, ATP13A2, ZFAND1, PER1, STEAP3, HMOX2, OGFOD3, KCNMB4, MUC6, LAPTM5, UFL1, E2F7, LRCH4, CLVS1, ADCY4, PLAU

Low expression (912):
TIMM23B, ZNF782, ISCA1, SLC25A14, ZNF271P, TIMM8A, ZNF37BP, ZNF324, SNORA50C, SNORD33, UBTF, SNORA2C, COX20, HEXA-AS1, SNORD1C, ZNF79, HNRNPU, SNORA75, MAT2A, MIRLET7D, SNORD1A, LDB1, BAG1, ZNF324B, ZNF557,
TCTA, PSMA3-AS1, SLC25A53, ZNF343, DDX39A, CFAP157, ACP4, LOC390806, ZNF81, TXNL1, C18ORF21, R3HCC1L, TIMM23, NEK10, FLJ45513, GET3, ZNF587B, ZNF586, DDX5, FUNDC2, CXXC1, ZSCAN22, VMA21, SNORD94, DPM2,
CERS5, LOC100130219, MIR7-1, CCDC183-AS1, ELOF1, BTBD6, ZNF37A, PAK1IP1, TPI1P2, ZNF224, LOC100128361, NME1, LOC100379224, RBM4B, ZNF184, C1QTNF9B, AQP6, ZNF584, SPDYE1, MBLAC1, RPS28, UPK3BL1, C8G, CFAP44, PCNA,
POLE3, DDX49, ATP13A1, RBM3, ZSCAN5B, DPCD, SUGP1, ZNF367, POLR2J2, VTN, SNORA55, DDX31, PIAS2, ZBTB34, TSNAXIP1, ADAM1A, KLB, SKIDA1, CNPY4, SNORA6, NR2C2AP, CCDC183, ABHD17B, VCPKMT, SNORD88B,
LOC644961, ZNF589, POLR2J3, PARG, PRPS1, ZNF576, MIR93, SLC39A6, ABT1, ZNF180, DYM, RTCA-AS1, SNHG20, NONO, TRUB2, MTCP1, TMC2, TRMO, EMD, SRRT, RBFA, SNORD14E, TRAPPC8, ZAN, BRK1,
TBC1D13, BTAF1, POP1, ULK4, FECH, MIR25, ZNF442, PCNA-AS1, ZNF691, IER3IP1, PGBD3, MIR3064, IMP3, FANCB, PCOTH, POLR1G, KLHL9, NAA10, FAM133B, RNFT1, ZNF397, KCNIP2, CLN6, ZNF443, VCF2,
ABCG5, FASTKD5, SSNA1, TRIM35, SCARNA15, YY2, WASHC2A, BORCS7, SLC35G1, SURF2, AVIL, SNORD36C, EXOG, ATP9B, PPFIA4, SLC26A6, TATDN2, ZNF700, OGG1, TEX261, POP5, PKD2L2, ZNF230, CSTF2T, HSD17B10,
FSAF1, TXNL4A, ASB8, E2F2, GNL3L, ZMYND19, GNRH2, DNAJC9-AS1, RAD51D, TIGD1, FARSA, ILKAP, TIMM21, SHQ1, UCK1, MRRF, LOC100506458, DCAF13P3, NPPA, SYP, GON7, SLC27A4, RIBC1, ZNF749, TPGS2,
FAM13B, EZH2, ZNF799, ATP5F1A, ERVK3-1, RNPC3, ELP2, EDRF1, H4C8, NLRP9, NFX1, SLC71A3P, GPER1, SENP1, PGK1, FAM32A, C19orf48P, MIR3682, RBMX, MED26, COX14, SLC66A2, MRI1, STKLD1, AP4M1,
LUC7L3, C19orf53, STEEP1, XPA, LINC00324, ERCC1, NOL8, PRP4K, PIGM, UBAC1, XPC, RNF138P1, CMC4, ZNF789, CHAF1A, URM1, ATRIP, RFXANK, SNORD87, ZNF674-AS1, SRPK3, ZNF44, ARL16, FAT2, EFCAB5,
POLR3A, MRPS25, TEX10, BTG2, PNRC2, SRSF1, FTX, SLC25A16, ABHD6, ALG13, CDK5, ANGEL2, CHML, IDH3G, PDCL, CCDC159, TEX22, DKC1, ZNF24, RPL36A-HNRNPH2, CENPP, RAD18, PABIR1, BORCS8, METTL6,
ZBTB26, SPATS2, SLC35E3, ALAD, ZNF510, REXO4, EXOSC2, FARS2, SAP30, NRXN2, GRWD1, MED12, RRAGB, RPL23AP53, ATP7A, LOC401052, RABIF, SURF6, YAF2, TMEM253, SNORA25, L3MBTL2, LARGE1, E2F3, KCNIP2-AS1,
MRPL32, APEX1, ZWINT, ZNF596, HNRNPH2, RNF113A, SETMAR, KANK3, ORC1, COX15, NARF-IT1, HYCC2, FLVCR1, MMP19, ZBTB33, NDUFA8, UTP14A, KIF24, UBXN8, YAE1, KANSL2, FBXO9, ZNF45, NOP56, PEBP1,
UBE2Q2P1, MCM3, PCGF6, WASH3P, MED22, RPP14, PPAN, SNORA17A, ZNF551, GUSBP4, NUP153, FDX2, SMAD2, TTF1, RPL41, PPM1D, THTPA, SNORA51, PMPCA, KRI1, GMNN, THUMPD3-AS1, UBE2G2, KRABD4, PIK3C3,
FOCAD, LINC01530, ZNF814, DDX23, FAM53B, DUSP18, PARD6G, NCOA4, C3orf62, SLC9A6, ZNF124, RPL12, GNL2, PCLAF, CPSF6, TOE1, ZNF852, OGT, ERC1, SLC9A3, NCOA5, EMC3-AS1, PRR22, CYB561D2, MIR1307,
SNORA7A, ANAPC2, CRLF1, CRNDE, ZNF670-ZNF695, NOL6, POLN, MCM10, EFNB1, URB2, TMEM97, PTAR1, GINS4, SRSF6, ZNF563, POLA1, GLE1, TSACC, H2AC15, ZHX1, EIF4EBP2, RNF138, RBM5-AS1, PARD6G-AS1, FSD1L,
NKRF, INIP, ZNF154, SLC25A5, ZNF407, ANAPC5, TFAM, HACL2, IPMK, CDK5RAP2, RNF34, BNIPL, SFPQ, IKZF5, SMIM12, BLOC1S2, HAUS7, RELCH, TAF9B, CNNM3-DT, GPR75, SEMA3F-AS1, ZNF446, ZC3H8, BRF2,
SNX30, GUSBP2, AMY2B, GPRASP1, TMEM203, ACSBG2, NUDT13, ZNF8, MIGA2, AGAP6, PHF6, TRIR, ZSCAN16-AS1, SPRN, ANKRD13B, KIAA1586, RAB40B, SNORA13, KMT2E-AS1, MIR1291, RBM5, UBA52, RBM45, LINC01004, ZFTA,
MALT1, NDUFB11, MTPAP, CLK1, ZNF765, PPM1G, EDC3, ZNF484, INKA1, SRSF2, SLC25A44, CCDC174, TMEM198B, TSR2, PDHA1, PARGP1, LOC100130548, IPPK, SNORD57, POLI, SLC23A2, CTDP1, SNORA56, DNMT1, GPATCH4,
ZSCAN25, SLC25A12, TMPRSS9, ZNF812P, TNPO2, ZNF562, ADNP2, GEMIN6, STK36, CCT6A2P, PRADC1, PPP2R1A, ZNF445, ICAM3, PPHLN1, NARF, CLDND2, LOC729737, MIR106B, CCT6A3P, SFR1, TRAIP, HAUS8, LOC100506473, SLC36A1,
NUP214, TCEAL1, LOC284600, TRMT61B, SAMD15, INO80C, MRPL34, ZNF2, MARCHF8, CLTCL1, ZNF3, VTI1A, ATPSCKMT, PMS2P1, C9orf85, HELLS, RFC5, DHX34, PEAK1, LRRC37B, CCNQ, LSM1, ZNF169, ATP6V1G1, ARNT,
ZRANB2, ARMH3, MBD2, ANKRD37, UBXN11, PGBD2, SLC38A6, PDSS1, RETREG2, MCM6, LCMT2, RBM12B, MON1A, CEP68, SSBP4, ZNF317, HYAL3, MTERF2, MIR3153, LOC100288152, GCNT7, SNORD58C, TMOD1, NDUFA1, YBEY,
TRA2A, BPHL, GPAM, SNORD81, HTR2B, WDR55, ENTPD1, SNORD88C, DPH7, ORC5, SNRPB, ZNF480, STAR, C1QTNF3-AMACR, PDZD4, PAXBP1-AS1, ABCC5, BTBD18, SLC25A38, SF3B1, MED24, LINC00115, ARMC6, SNORD79, SNORA5C,
NAA80, RBM25, TMEM185A, NICN1, GTF3C5, FAM204A, OGA, WASHC2C, MTERF1, ZNF580, ZNF92, SNORD36B, ZNF326, PTENP1, GSTA4, GEN1, IP6K1, LINC00630, BORCS8-MEF2B, PHPT1, CCDC14, SLF1, ZNF235, NUDT2, SUZ12P1,
NKAIN1, TIGD7, LEAP2, HTATSF1, LSM7, EXO1, SNORD65, TRMT6, MIR3618, ERCC6L2-AS1, INE1, UPRT, COL5A3, SNHG7, ZNF638-IT1, SNORD78, ANP32A-IT1, KATNAL2, LIG1, STPG3-AS1, ZNF684, RSPH4A, WDR48, SNORA26, HPRT1,
MIR1306, LENG9, SNORD95, ZNF675, CDCA7, BRPF1, CDHR2, SNORD56, ZSCAN21, FOXD2, WDR45, LOC100130172, LAMTOR2, TSTD2, COMMD1, WSB1, LOC100335030, NOL12, ZNF767P, ARK2N, ZNF791, ZNF784, COPRS, DUS1L, DZANK1,
ZNF485, CYP20A1, LHX4-AS1, LOC643770, EPM2AIP1, PPP5C, NKTR, INO80B, SCARNA16, UBQLN4, EBLN3P, ZNF253, ERCC6, THOC2, HNRNPR, APBB3, BDH2, CDC37, ZNG1F, S100PBP, NOLC1, STPG3, LDHAL6A, MTMR9, ODF2,
ZNF561, PDCD11, MIR1292, GTF2H2C_2, RMI1, SNORA71C, TIA1, CCDC150, RTTN, UBAP2, SPDYE3, GPRIN1, MIR4271, USP37, CALHM2, LINC00539, SOCS4, MAP3K15, DCAF16, ERVK13-1, PMS2P3, SNORD44, AMACR, ADISSP, DUSP19,
SLC25A28, SKA1, CCDC97, PGBD4, PPIEL, DLEU2L, GTF2H2, ZNF441, FAM8A1, SNORD38B, ATG10, TTC3P1, LRGUK, PRR3, VPS13A, PRPF31, PPAN-P2RY11, TADA1, EOLA1, WDR91, UBE2T, IL17RA, COL2A1, DGCR8, SNORA73A,
TSSK4, SNHG15, DYRK4, MIR548D1, INSR, CNTF, ACACB, TPM3P9, RPS15AP10, KAT2A, NSUN5P1, CDC7, LCT, ENDOG, SMARCC2, PIPSL, HDAC8, TYK2, DOLK, CACNB2, UPF3B, IRGQ, TEPSIN, SNTA1, CENPT,
MPV17L2, FXN, UNK, ZNF283, TUBB1, RNF25, AP5S1, ZNF248, MAU2, SLC23A3, WNT10B, PHF8, ZNF581, ALMS1, DIXDC1, ERCC6L, MCOLN1, PPRC1, AP4B1-AS1, BRIP1, GTPBP3, NPRL2, ZNF175, PRKAG1, WDR38,
PMVK, ANKRD16, JOSD2, NSDHL, AMER1, NR1I3, LSM11, C9orf78, DBR1, NME1-NME2, ZNF587, PPP1R3E, LOC286437, LOC100505932, TUBA1B, MGC27345, UBP1, NAPB, MAP1A, AKAP5, REC8, FKBP15, LOC283922, ZMPSTE24, UCP3,
MYO1G, CTAGE7P, SNRNP48, NPFF, WDR82, ESCO2, ZNF337, TMA7, SPOUT1, SNORD58A, FBXW2, ZKSCAN8, ZSCAN5A, SFXN5, LOC389831, ALMS1P1, SCARNA27, LRRC39, CFAP210, GTF2F1, CSAD, MT-TL2, SATL1, PUS7L, IFT22,
MATK, WDPCP, SNORA61, KASH5, RPL17-C18orf32, RABEPK, PCMTD2, LOC100129033, TTN-AS1, RBBP9, CCDC124, ZRANB2-AS1, CEP19, MIR4453HG, ELP1, MECP2, GOLGA7, PMS2P4, BLTP3B, CFAP119, RAB3A, PTCHD3P1, WDR5, APOOL, LOC100506282,
CWC25, SPIN2B, MATR3, CFAP61, POMT1, BAZ1B, ZNF709, HAUS1, CALCOCO1, RAD1, CDK2, ASNSD1, SMARCD1, WDR83, KIDINS220, SLC2A8, RBM18, CROT, SLF2, TOP3B, TOMM40L, SMIM11, CITED1, SNORA62, TSC1,
PAXBP1, ZBTB5, NRAV, NUP85, STAG3L4, RYR3, ARL3, IQCC, FBXW5, RALGAPA1, ATAD5, ABL1, TMEM44-AS1, SCAI, BUB3, CAPN11, C1orf220, RIPK1, HMGN4, FAM185A, CCAR1, MXD3, NEK3, ING3, NDUFB8,
OSGEP, SLC61A1, ZNF669, TMEM201, RACGAP1, CDK5RAP3, PSAP, BRF1, TMEM38B, DDX42, TRIM32, TRAPPC14
